Organism: Mus musculus
Source: miEAA, GO Annotations indirect mature

microRNAs (9):
mmu-miR-1191a, mmu-miR-3470b, mmu-miR-3110-5p, mmu-miR-804, mmu-miR-291a-5p, mmu-miR-511-3p, mmu-miR-5125, mmu-miR-291b-5p, mmu-miR-3087-3p

microRNA set: complement-dependent cytotoxicity (GO:0097278)
